# adipokinetic hormone receptor activity (GO:0097003)

Organism: Mus musculus
Source: miEAA, GO Annotations indirect mature

microRNAs (10):
- mmu-miR-26a-5p
- mmu-miR-362-5p
- mmu-miR-10b-5p
- mmu-let-7b-5p
- mmu-miR-10a-5p
- mmu-miR-375-3p
- mmu-miR-124-3p
- mmu-miR-1912-3p
- mmu-miR-34b-5p
- mmu-miR-874-3p
